Organism: Macaca mulatta
Source: Gene Ontology annotations
Aspect: molecular function
Evidence codes: IBA biological aspect of ancestor; IEA electronic annotation

Genes annotated directly (1):
- CARNS1: enables, IEA; IBA

GO term: carnosine synthase activity
Catalysis of the reaction: beta-alanine + L-histidine + ATP = carnosine + ADP + phosphate + H+.
Identifier: GO:0047730
Parent terms: is a acid-amino acid ligase activity
